# AFATINIB

Organism: Homo sapiens
Source: Enrichr library DGIdb Drug Targets 2024
Set type: protein targets of a drug or compound
Resource: https://dgidb.org/

Genes (13):
- ALK (ALK receptor tyrosine kinase)
- BRAF (B-Raf proto-oncogene, serine/threonine kinase)
- EGFR (epidermal growth factor receptor)
- EML4 (EMAP like 4)
- ERBB2 (erb-b2 receptor tyrosine kinase 2)
- ERBB3 (erb-b2 receptor tyrosine kinase 3)
- ERBB4 (erb-b2 receptor tyrosine kinase 4)
- KEAP1 (kelch like ECH associated protein 1)
- KRAS (KRas proto-oncogene, GTPase)
- NRG1 (neuregulin 1)
- PIK3CA (phosphatidylinositol-4,5-bisphosphate 3-kinase catalytic subunit alpha)
- PTEN (phosphatase and tensin homolog)
- ROS1 (ROS proto-oncogene 1, receptor tyrosine kinase)
